Cell type: T cells, Limb muscle
Species: Mus musculus
Database: singleCellBase
Papers: Single-cell transcriptomics of 20 Mouse organs creates a Tabula Muris
Tissue: Limb muscle

Markers, PMID 30283141 (1):
- Cd3g (CD3 antigen, gamma polypeptide)
